Organism: Homo sapiens
Source: Enrichr
Each entry lists genes mapped to variants associated with a trait.

DACH1, ATXN2, SLC7A9, UBE2Q2 (Cystatin C)
FXR1, PTPRT, RALA, NTM, ANKRD44, HS6ST3, DPP4 (Gallbladder Diseases)
AUTS2, MACROD2, PPP2R5C (Autistic Disorder)
BCHE, RNPEP, ABI2 (Butyrylcholinesterase)
SCFD2, DENND2A, MYH9, ESRRG, PEX14, TSHR (Eye)
F2RL2, PTPRK, IQGAP2 (Hearing Loss)
ARSB, HFE, EPS8 (Ferritins)
TF, HFE, SRPRB (carbohydrate-deficient transferrin [Supplementary Concept])
CLPTM1L, HNF1B, KLK3, MSMB (Prostate-Specific Antigen)
NELL1, DACH1, ADAMTS20, ADIPOR2, FHIT, ZNF521 (Anticonvulsants)
NTM, SLTM, FHIT, RASGRP4 (Asperger Syndrome)
CRLF1, KLHL26, GRM7, THADA, FHIT, BMP6 (Cleft Lip)
LHCGR, DENND1A, THADA, STON1-GTF2A1L (Polycystic Ovary Syndrome)
FRAS1, WNT10A, RSL24D1P7, THADA, TCHH, TCHHL1, TSHR (Hair)
DENND2B, GCNT2, ANKRD7 (Central Nervous System)
KCNH5, KANSL2, SPHKAP, NLRP5, ARIH1, PIBF1, ESR1 (Resistin)
SLC44A4, FAM162B, ZNF492, STN1, ZNF98, CFAP57 (Telomere)
UGT1A10, SLC14A1, PSCA, CLPTM1L, TACC3, UGT1A8 (Urinary Bladder Neoplasms)
ANO2, SDK2, TNFRSF21, CALCOCO1, GRM7, RPS9P4, PKP1 (Panic Disorder)
TANC2, FANCL, DOCK4, GRM7, RRAS2, RASSF8, VRK2 (Respiration Disorders)
LDHA, HPS5, SAA1 (Serum Amyloid A Protein)
PRNP, PKNOX2, MTMR7 (Creutzfeldt-Jakob Syndrome)
RIDA, PRNP, ZBTB38, POP1, CPEB4, MFHAS1, ATRIP (Prion Diseases)
MBNL2, SFXN1, CPEB4 (Vitamin K)
NUP205, DCSTAMP, PRL, SLC25A43, RIN3, OPTN, PML (Paget's disease)
PPP3CA, ZNF492, UBXN4 (Keratoconus)
MCTP2, HLA-DQB1, TSBP1 (Drug-Induced Liver Injury)
SEMA3A, HERC1, IFT54 (Iris)
NME7, PROCR, ARHGEF28, CSTPP1, LRP4, ABO (fibrin fragment D [Supplementary Concept])
MYH7B, FRMD6, PROCR, DNAJC6, ELMO1 (Blood Coagulation Factor Inhibitors)
PDGFRA, KCNE3, PRRX2, RPL22P13, SUCLG2 (Astigmatism)
HLA-DPB1, ZBTB12, C2 (Hepatitis B Vaccines)
KIF1B, EFCAB11, C2 (Carcinoma, Hepatocellular)
IFIH1, FAS, CLEC16A, DGKZ, HLA-DQA1 (Immunoglobulin A)
CDH4, UNC5C, UPP2 (tau Proteins)
F11, ABO, F5 (Venous Thrombosis)
CD82, PROCR, PCGF3, MYH15, F5 (Anticoagulants)
STAT4, TNIP1, CD247, TNPO3, PSORS1C1, PSORS1C2 (Sclerosis)
DDX39B, NCF4, KIF3A, OVOL1 (Dermatitis, Atopic)
HLA-DPA1, HLA-DPB1, HLA-DQB2 (Hepatitis B, Chronic)

Collection: dbGaP
